Organism: Mus musculus
Source: Gene Ontology annotations
Aspect: cellular component
Further genes annotated only to more specific terms: 357
Evidence codes: IDA direct assay; IEA electronic annotation

Genes annotated directly (4):
- Best1 (bestrophin 1): located in, IDA (part of hippocampal astrocyte) PMID:23021213
- Dysf (dysferlin): located in, IDA PMID:20724702; IEA
- Myof (myoferlin): located in, IEA
- Ptprc (protein tyrosine phosphatase receptor type C): located in, IDA (part of T cell) PMID:15661907

GO term: membrane microdomain
A membrane region with a lipid composition that is distinct from that of the membrane regions that surround it.
Identifier: GO:0098857
Parent terms: is a membrane
Child terms with annotated genes: membrane raft (359); caveola neck (1)
